Organism: Homo sapiens
Source: KEA3, Cheng.KSIN library
Content: kinase-substrate interactions compiled by Cheng and colleagues

Substrates (17):
- MTA1 (metastasis associated 1)
- COPS6 (COP9 signalosome subunit 6)
- MAPK1 (mitogen-activated protein kinase 1)
- BMX (BMX non-receptor tyrosine kinase)
- PRKACA (protein kinase cAMP-activated catalytic subunit alpha)
- CHEK1 (checkpoint kinase 1)
- RIPK3 (receptor interacting serine/threonine kinase 3)
- ECSIT (ECSIT signaling integrator)
- NELFB (negative elongation factor complex member B)
- MDM4 (MDM4 regulator of p53)
- CAMKK1 (calcium/calmodulin dependent protein kinase kinase 1)
- SNUPN (snurportin 1)
- MAX (MYC associated transcriptional regulator X)
- CDK2 (cyclin dependent kinase 2)
- HCLS1 (hematopoietic cell-specific Lyn substrate 1)
- RPS6KA2 (ribosomal protein S6 kinase A2)
- PRKCD (protein kinase C delta)

Kinase: HIPK1 (homeodomain interacting protein kinase 1)
